Organism: Mus musculus
Source: miEAA, GO Annotations indirect mature

microRNAs (24):
- mmu-miR-34b-5p
- mmu-miR-5098
- mmu-miR-190a-5p
- mmu-miR-3068-5p
- mmu-miR-149-5p
- mmu-miR-181a-5p
- mmu-miR-758-3p
- mmu-miR-3064-3p
- mmu-miR-17-5p
- mmu-miR-344f-3p
- mmu-miR-693-5p
- mmu-miR-466o-3p
- mmu-miR-340-5p
- mmu-miR-1969
- mmu-miR-24-3p
- mmu-miR-3062-5p
- mmu-miR-466c-3p
- mmu-miR-1264-3p
- mmu-miR-466p-3p
- mmu-miR-362-5p
- mmu-miR-425-5p
- mmu-miR-466b-3p
- mmu-miR-466m-3p
- mmu-miR-694

microRNA set: regulation of dosage compensation by inactivation of X chromosome (GO:1900095)
